Organism: Saccharomyces cerevisiae
Source: YeastEnrichr library KEGG 2019
Set type: genes taking part in a curated pathway

Genes (20):
BET1, BOS1, GOS1, SEC20, SEC22, SED5, SFT1, SNC1, SNC2, SSO1, SSO2, SYN8, TLG1, TLG2, UFE1, USE1, VAM3, VAM7, VTI1, YKT6

Set: SNARE interactions in vesicular transport
